Organism: Homo sapiens
Source: Harmonizome dataset NURSA Protein Complexes
Set type: protein complex
Association: protein-protein complex associations by identification of protein in complex recovered using IP-MS
Measurement: protein complex by immuno-precipitation followed by mass spectrometry

Genes (93):
TRIM16, TUBGCP4, HSPA8, EEF1A1, NEDD1, HSPA5, TPD52, TUBB6, METTL17, DTYMK, EIF4ENIF1, RUVBL2, CUX1, ACTG1, HSPA1L, IL15RA, GFPT1, FHL2, TNS1, RUVBL1, CCAR2, ARHGAP5, RARS1, RPLP0, TUBG2,
NPHP3, VIM, TUBB, TUBB4B, EEF1A2, TUBA3E, TUBB2A, TUBA1C, LYZ, HSPB1, SCML2, EIF2S1, PHB1, TUBGCP2, KARS1, EPRS1, TARDBP, NLRP6, HNRNPU, PLEKHM1, KLHL9, C7orf25, CRNKL1, UBA52, ACTG2,
CAMSAP2, DYNC1I1, TUBGCP3, TUBGCP6, TOP2A, GNL1, PRKDC, TUBGCP5, CUL3, COPG1, HSPA2, FLNC, TUBG1, TPI1, KLHL13, HNRNPA0, HSPA6, TRIM21, NME7, TAB2, DCD, MZT2B, PRDX2, SPACA7, LDHA,
PFKP, HRNR, TAB3, PRDX1, ITPKB, RFC4, ANKRD17, FLNA, HSP90AA1, TLNRD1, C4B, TAB1, DDX17, MYO9A, NPM1, HSPA1B, HSP90AB1, MAP3K7

Gene set: BL8579 (MAP3K7IP1)
